# peroxisome biogenesis disorder 4B

Organism: Drosophila melanogaster
Source: Alliance of Genome Resources disease annotations
Evidence codes: IEA electronic annotation

A peroxisomal biogenesis disorder that is characterized by the overlapping phenotypes of neonatal adrenoleukodystrophy and infantile Refsum disease and that has material basis in homozygous or compound heterozygous mutation in the PEX6 gene on chromosome 6p21.1, or overexpression of a heterozygous mutation in PEX6 due to allelic expression imbalance resulting from a polymorphism on the mutant allele in the PEX6 3-prime UTR.

Associated genes (1):
- Pex6 (Peroxin 6): implicated via orthology, IEA based on PEX6 (Hsa)

Identifier: DOID:0081433
Synonyms: PBD4B; SCABD1; spinocerebellar ataxia with blindness and deafness 1
Parent terms: is a autosomal dominant disease; is a autosomal recessive disease; is a peroxisomal biogenesis disorder
